Disease: 46,XX sex reversal 1
Species: Rattus norvegicus
Database: Alliance of Genome Resources disease annotations
Description: A 46,XX sex reversal that has material basis in translocation of SRY onto the X chromosome.
Identifier: DOID:0111761
Synonyms: 46,XX GONADAL DYSGENESIS, COMPLETE, SRY-POSITIVE; 46,XX SEX REVERSAL, SRY-POSITIVE; SRXX1; SRY-positive XX male
Parent terms: is a X-linked dominant disease; is a 46,XX sex reversal; is a 46 XX gonadal dysgenesis
Evidence codes: IEA electronic annotation

Associated genes (2):
- Sry (sex determining region Y): implicated via orthology, IEA based on SRY (Hsa)
- Sry3A (sex-determining region Y protein 3A): implicated via orthology, IEA based on SRY (Hsa)
